microRNA set: nucleocytoplasmic transport
Species: Homo sapiens
Database: miEAA, miRPathDB GO Biological process mature

microRNAs (44):
hsa-miR-497-5p, hsa-miR-376a-2-5p, hsa-miR-149-5p, hsa-miR-708-5p, hsa-miR-125a-5p, hsa-miR-6833-5p, hsa-miR-423-3p, hsa-miR-92b-3p, hsa-miR-618, hsa-miR-27a-3p, hsa-miR-877-3p, hsa-miR-96-5p, hsa-miR-378a-3p, hsa-miR-222-3p, hsa-miR-193b-3p, hsa-miR-200a-3p, hsa-miR-1-3p, hsa-miR-144-3p, hsa-miR-30a-5p, hsa-miR-182-5p, hsa-miR-331-3p, hsa-miR-550a-3p, hsa-miR-92a-3p, hsa-miR-668-3p, hsa-miR-484,
hsa-miR-26a-5p, hsa-miR-494-3p, hsa-miR-125b-5p, hsa-let-7b-5p, hsa-miR-221-3p, hsa-miR-126-3p, hsa-miR-15b-5p, hsa-miR-323a-3p, hsa-miR-6826-5p, hsa-miR-16-5p, hsa-miR-155-5p, hsa-miR-5681a, hsa-miR-451a, hsa-miR-31-5p, hsa-miR-324-5p, hsa-miR-200c-5p, hsa-miR-4428, hsa-miR-615-3p, hsa-miR-23a-3p
